NKAIN3 (Homo sapiens): relations recorded in MSigDB transcription factor motif sets

NKAIN3 has its expression controlled by ESRRA; HAND1; LEF1; MAZ; NR1H3; PITX2; RXRB; SP1; TAL1; TCF4.